Gene set: Deafness with labyrinthine aplasia, microtia, and microdontia ORPHA:90024
Species: Homo sapiens
Database: Enrichr library Orphanet Augmented 2021
Set type: genes associated with a disease
Resource: http://www.orphadata.org/

Genes (101):
ADAM20P3, CYCSP8, UNCX, TRAPPC13P1, FGF17, CELF5, EVX1, FUNDC2P3, AP002530, GALP, PRR20B, LEMD1, GAL3ST3, CRHR1, BSX, OLIG3, PRR35, OR5AH1P, ZIC5, ZNF285CP, PAX2, PRR20E, ZIC3, FGF19, SCRT1,
SOX3, PDYN, NKAIN1, WNT8A, SOX14, NKAIN4, AC006466, IGDCC3, SPPL2C, CACNG7, PLK5, CNTFR, OTX2, LHX1, IGLON5, BARHL2, FGF3, GABRA6, PRR20D, PAK5, CCDC92B, PTF1A, POM121L13P, LRRC3B, SLC8A2,
PLA2G2E, FZD10, HOXB1, RIT2, KCNQ2, NEUROG1, CCDC177, MTATP6P21, SCRT2, DBX1, CBLN1, ZIC2, RGS8, HES3, MRGPRG, CNPY1, SLC32A1, CENPVL3, PRR20A, AKAIN1, NCAN, SP5, ACTL6B, GPR50, MYT1,
FGF20, GRM4, IPMKP1, PDLIM1P2, ZNRF4, OTOP1, EN2, CCKBR, LHX5, PRMT8, EFNA2, FGF4, GAD1, FBN3, EPHA8, BTBD17, SOX1, GSX1, DKK4, AC007326, BARHL1, CENPVL1, AC018641, BHLHA9, PRKCG,
ZCCHC12
